Regulator (lncRNA or gene): AK136714
Species: Homo sapiens
Database: LncTarD

Positively regulated targets (2):
- ELAVL1 (ELAV like RNA binding protein 1): Atherosclerosis, interact with protein, cell injury(+);apoptosis process(+);inflammatory response(+); PMID 34015766
- FOXO3 (forkhead box O3): Atherosclerosis, interact with protein, cell injury(+);apoptosis process(+);inflammatory response(+); PMID 34015766
